Set: SDF2L1
Species: Homo sapiens
Database: Enrichr library BioPlex 2017
Set type: proteins that physically interact with the named protein or belong to its complex
Resource: http://bioplex.hms.harvard.edu/

Genes (18):
ADAM33, B4GALT4, BMP1, CLIC1, DNAJB11, EMC10, NECTIN3, NRROS, OLFM2, OLFM4, PROZ, PSG1, PSG8, VWA1, WNT3A, WNT5A, WNT7A, ZPLD1
